Organism: Mus musculus
Source: miEAA, miRWalk GO mature

microRNAs (12):
mmu-miR-149-5p, mmu-miR-181a-5p, mmu-miR-425-5p, mmu-miR-15a-5p, mmu-miR-301b-3p, mmu-miR-324-3p, mmu-miR-9-5p, mmu-miR-541-5p, mmu-miR-223-3p, mmu-miR-30e-5p, mmu-miR-297a-5p, mmu-miR-26a-5p

microRNA set: GO0000045 autophagic vacuole assembly
